ventral lateral geniculate nucleus
Mus musculus, Alliance of Genome Resources curated wild-type expression

Identifier: EMAPA:35908
Parent terms: is a brain nucleus; part of lateral geniculate nucleus
Aspect: anatomical structure

Genes expressed here (39):
- Ahi1 (Abelson helper integration site 1): (TS28, immunohistochemistry) PMID:18785627
- Arx (aristaless related homeobox): (TS24, RNA in situ) PMID:31872525
- Camk1 (calcium/calmodulin-dependent protein kinase I): (TS28, RNA in situ) PMID:17056143
- Dlx1 (distal-less homeobox 1): (TS24, RNA in situ) PMID:31872525
- Dmrtb1 (DMRT-like family B with proline-rich C-terminal, 1): (TS26, RNA in situ) PMID:41630050
- Efna5 (ephrin A5): (TS25, RNA in situ) PMID:24036135
- Epha5 (Eph receptor A5): (TS28, knock-in reporter) PMID:19326470
- Epha7 (Eph receptor A7): (TS25, RNA in situ) PMID:24036135; (TS27, immunohistochemistry) PMID:10640695
- Gad1 (glutamate decarboxylase 1): (TS24, RNA in situ) PMID:31872525
- Gata3 (GATA binding protein 3): (TS24, RNA in situ) PMID:31872525
- Gbx2 (gastrulation brain homeobox 2): (TS28, RNA in situ) PMID:8601031
- Htr1a (5-hydroxytryptamine (serotonin) receptor 1A): (TS22, RNA in situ) PMID:16824687; (TS27, RNA in situ) PMID:16824687; 1 more
- Htr1d (5-hydroxytryptamine (serotonin) receptor 1D): (TS27, RNA in situ) PMID:16824687; (TS22, RNA in situ) PMID:16824687; 1 more
- Htr1f (5-hydroxytryptamine (serotonin) receptor 1F): (TS27, RNA in situ) PMID:16824687; (TS22, RNA in situ) PMID:16824687; 1 more
- Isl1 (ISL1 transcription factor, LIM/homeodomain): (TS22, RNA in situ) PMID:11306624; (TS24, RNA in situ) PMID:11306624; 1 more
- Kirrel3 (kirre like nephrin family adhesion molecule 3): (TS28, RNA in situ) PMID:15908127
- Lhx1 (LIM homeobox protein 1): (TS27, RNA in situ) PMID:11306624; (TS23, RNA in situ) PMID:11060242; 2 more
- Lhx5 (LIM homeobox protein 5): (TS24, RNA in situ) PMID:11306624; (TS22, RNA in situ) PMID:11306624; 1 more
- Lsamp (limbic system-associated membrane protein): (TS28, knock-in reporter) PMID:24633737
- Nkx2-2 (NK2 homeobox 2): (TS24, RNA in situ) PMID:31872525
- Opn4 (opsin 4 (melanopsin)): (TS28, knock-in reporter) PMID:21418557; (TS27, knock-in reporter) PMID:21418557
- Otx2 (orthodenticle homeobox 2): (TS28, knock-in reporter) PMID:17980036
- Pax6 (paired box 6): (TS27, RNA in situ) PMID:11306624; (TS22, RNA in situ) PMID:11306624; 1 more
- Pcdh1 (protocadherin 1): (TS28, RNA in situ) PMID:18729229
- Prkcd (protein kinase C, delta): (TS28, RNA in situ) PMID:1477958
- Rack1 (receptor for activated C kinase 1): (TS26, RNA in situ) PMID:16414032
- Rora (RAR-related orphan receptor alpha): (TS27, RNA in situ) PMID:12966220; (TS28, RNA in situ) PMID:12966220
- Rorb (RAR-related orphan receptor beta): (TS27, RNA in situ) PMID:12966220
- Slc1a2 (solute carrier family 1 (glial high affinity glutamate transporter), member 2): (TS28, RNA in situ) PMID:8601800
- Slitrk6 (SLIT and NTRK-like family, member 6): (TS25, RNA in situ) PMID:14643680
- Srgap1 (SLIT-ROBO Rho GTPase activating protein 1): (TS28, RNA in situ) PMID:19137586; (TS22, RNA in situ) PMID:19137586; 2 more
- Srgap2 (SLIT-ROBO Rho GTPase activating protein 2): (TS27, RNA in situ) PMID:19137586; (TS22, RNA in situ) PMID:19137586
- Srgap3 (SLIT-ROBO Rho GTPase activating protein 3): (TS24, RNA in situ) PMID:19137586; (TS28, RNA in situ) PMID:19137586; 1 more
- Stx12 (syntaxin 12): (TS28, immunohistochemistry) PMID:12172780
- Tal1 (T cell acute lymphocytic leukemia 1): (TS24, RNA in situ) PMID:31872525
- Tenm3 (teneurin transmembrane protein 3): (TS28, immunohistochemistry) PMID:17803360; (TS28, RNA in situ) PMID:17803360
- Tra2b (transformer 2 beta): (TS26, immunohistochemistry) PMID:28334242
- Unc5d (unc-5 netrin receptor D): (TS28, RNA in situ) PMID:21216843
- Usp25 (ubiquitin specific peptidase 25): (TS24, RNA in situ) PMID:10644437
